Structure: forelimb digit epithelium
Species: Mus musculus
Database: Alliance of Genome Resources curated wild-type expression
Identifier: EMAPA:32647
Parent terms: is a digit epithelium; is a hand epithelium; part of forelimb digit
Child terms with annotated genes: forelimb digit 5 epithelium (1)
Aspect: anatomical structure

Genes expressed here (7):
- Fgf8 (fibroblast growth factor 8): (TS21, RNA in situ) PMID:15081361; (TS20, RNA in situ) PMID:8792608
- Ntn1 (netrin 1): (TS21, RNA in situ) PMID:12351186; (TS20, RNA in situ) PMID:12351186
- Msx1 (msh homeobox 1): (TS20, RNA in situ) PMID:8792608
- Krt14 (keratin 14): (TS21, immunohistochemistry) PMID:34995520
- Pkd2 (polycystin 2, transient receptor potential cation channel): (TS21, knock-in reporter) PMID:30378388
- Wnt6 (WNT family member 6): (TS21, RNA in situ) PMID:19185060
- Sp6 (trans-acting transcription factor 6): (TS20, RNA in situ) PMID:14551215; (TS21, RNA in situ) PMID:14551215

Further genes annotated to more specific terms (1):
- Fgf20 (fibroblast growth factor 20)
